Transcription factor: HES6 (hes family bHLH transcription factor 6)
Species: Homo sapiens
Database: TFLink, small-scale evidence

Targets (2):
- ASCL1 (achaete-scute family bHLH transcription factor 1): inferred by curator [TRRUST]; PMID 16103883, 29087512
- HTR1A (5-hydroxytryptamine receptor 1A): inferred by curator [TRRUST]; PMID 29087512, 18499474
